GO term: positive regulation of T cell activation
Species: Bos taurus
Database: Gene Ontology annotations
Description: Any process that activates or increases the frequency, rate or extent of T cell activation.
Identifier: GO:0050870
Synonyms: positive regulation of T lymphocyte activation; positive regulation of T-cell activation; positive regulation of T-lymphocyte activation; up regulation of T cell activation; up-regulation of T cell activation; upregulation of T cell activation
Parent terms: is a regulation of T cell activation; is a positive regulation of lymphocyte activation; is a positive regulation of leukocyte cell-cell adhesion
Regulates: positively regulates T cell activation
Child terms with annotated genes: T cell costimulation (14); positive regulation of T cell proliferation (50); positive regulation of T cell differentiation (39); positive regulation of alpha-beta T cell activation (20); positive regulation of gamma-delta T cell activation (2); positive regulation of establishment of T cell polarity (2); positive regulation of memory T cell activation (1); positive regulation of T cell activation via T cell receptor contact with antigen bound to MHC molecule on antigen presenting cell (2)
Aspect: biological process
Evidence codes: IBA biological aspect of ancestor; IEA electronic annotation; ISS sequence or structural similarity

Genes annotated directly (1):
- CYRIB (CYFIP related Rac1 interactor B): involved in, ISS; IBA

Genes annotated directly: involved in, IBA (11):
BOLA-DOA, BOLA-DQB1, BOLA-DRB3, A0A3Q1LT19, SIRPA, BOLA-DQA2, HSPD1, BOLA-DRB2, G5E5T5, F1MUR8, B2M

Genes annotated directly: involved in, IEA (9):
TNFSF11, CCDC88B, FCHO1, CARD11, CD47, CD28, PYCARD, FBXO38, LCK

Further genes annotated to more specific terms (92):
- ABL1 (ABL proto-oncogene 1, non-receptor tyrosine kinase)
- AGER (advanced glycosylation end-product specific receptor)
- AIF1 (allograft inflammatory factor 1)
- AMBRA1 (autophagy and beclin 1 regulator 1)
- ANXA1 (annexin A1)
- BMI1 (BMI1 proto-oncogene, polycomb ring finger)
- BOLA-DMB (major histocompatibility complex, class II, DM beta)
- BOLA-DRA (major histocompatibility complex, class II, DR alpha)
- BRD2 (bromodomain containing 2)
- CAV1 (caveolin 1)
- CCL5 (C-C motif chemokine ligand 5)
- CD27 (CD27 molecule)
- CD274 (CD274 molecule)
- CD276 (CD276 molecule)
- CD3E (CD3 epsilon subunit of T-cell receptor complex)
- CD40LG (CD40 ligand)
- CD5 (CD5 molecule)
- CD6 (CD6 molecule)
- CD80 (CD80 molecule)
- CD81 (CD81 molecule)
- DOCK8 (dedicator of cytokinesis 8)
- DPP4 (dipeptidyl peptidase 4)
- DUSP10 (dual specificity phosphatase 10)
- EP300 (E1A binding protein p300)
- FADD (Fas associated via death domain)
- FOXO3 (forkhead box O3)
- FOXP3 (forkhead box P3)
- GATA3 (GATA binding protein 3)
- GLI3 (GLI family zinc finger 3)
- HHLA2 (HHLA2 member of B7 family)
- HSPH1 (heat shock protein family H (Hsp110) member 1)
- ICOS (inducible T cell costimulator)
- ICOSLG (inducible T cell costimulator ligand)
- IGF1 (insulin like growth factor 1)
- IGF2 (insulin like growth factor 2)
- IGFBP2 (insulin like growth factor binding protein 2)
- IHH (Indian hedgehog signaling molecule)
- IL12A (interleukin 12A)
- IL12B (interleukin 12B)
- IL12RB1 (interleukin 12 receptor subunit beta 1)
- IL15 (interleukin 15)
- IL1A (interleukin 1 alpha)
- IL1B (interleukin 1 beta)
- IL21 (interleukin 21)
- IL23A (interleukin 23 subunit alpha)
- IL2RA (interleukin 2 receptor subunit alpha)
- IL4 (interleukin 4)
- IL4I1 (interleukin 4 induced 1)
- IL6 (interleukin 6)
- IL6ST (interleukin 6 cytokine family signal transducer)
- IL7 (interleukin 7)
- JAK2 (Janus kinase 2)
- KAT5 (lysine acetyltransferase 5)
- LEP (leptin)
- NCKAP1L (NCK associated protein 1 like)
- NFKBIZ (NFKB inhibitor zeta)
- NKAP (NFKB activating protein)
- NLRP3 (NLR family pyrin domain containing 3)
- NOD2 (nucleotide binding oligomerization domain containing 2)
- PCK1 (phosphoenolpyruvate carboxykinase 1)
- PIK3R6 (phosphoinositide-3-kinase regulatory subunit 6)
- PPP3CA (protein phosphatase 3 catalytic subunit alpha)
- PTPN22 (protein tyrosine phosphatase non-receptor type 22)
- PTPRC (protein tyrosine phosphatase receptor type C)
- RAG1 (recombination activating 1)
- RASAL3 (RAS protein activator like 3)
- RASGRP1 (RAS guanyl releasing protein 1)
- RHOA (ras homolog family member A)
- RHOH (ras homolog family member H)
- SART1 (spliceosome associated factor 1, recruiter of U4/U6.U5 tri-snRNP)
- SHH (sonic hedgehog signaling molecule)
- SOCS1 (suppressor of cytokine signaling 1)
- SOCS5 (suppressor of cytokine signaling 5)
- SOX12 (SRY-box transcription factor 12)
- STAT5A (signal transducer and activator of transcription 5A)
- STAT5B (signal transducer and activator of transcription 5B)
- TFRC (transferrin receptor)
- TGFB1 (transforming growth factor beta 1)
- TMIGD2 (transmembrane and immunoglobulin domain containing 2)
- TNFRSF13C (TNF receptor superfamily member 13C)
- TNFSF14 (TNF superfamily member 14)
- TNFSF4 (TNF superfamily member 4)
- TNFSF9 (TNF superfamily member 9)
- TRAF6 (TNF receptor associated factor 6)
- TYK2 (tyrosine kinase 2)
- VAV1 (vav guanine nucleotide exchange factor 1)
- VNN1 (vanin 1)
- VSIR (V-set immunoregulatory receptor)
- XBP1 (X-box binding protein 1)
- ZAP70 (zeta chain of T cell receptor associated protein kinase 70)
- ZBTB1 (zinc finger and BTB domain containing 1)
- ZP3 (zona pellucida glycoprotein 3)
